Organism: Danio rerio
Source: ZFIN single-gene phenotypes, by affected structure or process
Aspect: biological process

Genes whose perturbation gives this phenotype (1):
- gtpbp3 (GTP binding protein 3, mitochondrial): (increased occurrence) gtpbp3<zf2239/zf2239> (AB) ZDB-PUB-190328-4

Phenotype: mitochondrial methionyl-tRNA aminoacylation
The process of coupling methionine to methionyl-tRNA in a mitochondrion, catalyzed by methionyl-tRNA synthetase. In tRNA aminoacylation, the amino acid is first activated by linkage to AMP and then transferred to either the 2'- or the 3'-hydroxyl group of the 3'-adenosine residue of the tRNA.
Identifier: GO:0070155
Parent terms: is a methionyl-tRNA aminoacylation; is a tRNA aminoacylation for mitochondrial protein translation
